Disease: Rhizomelic chondrodysplasia punctata type 1
Species: Homo sapiens
Database: Orphanet rare diseases and associated genes
Identifier: ORPHA:309789
Parent terms: is a Rhizomelic chondrodysplasia punctata

Associated genes (1):
- PEX7 (peroxisomal biogenesis factor 7): disease-causing germline mutation(s), PMID:21990100
